Organism: Xenopus tropicalis
Source: Alliance of Genome Resources disease annotations
Evidence codes: IEA electronic annotation

Associated genes (8):
- LOC101734387 (major histocompatibility complex class I-related gene protein-like): marker via orthology, IEA based on Mill1 (Rno)
- mhc1-uba13.2 (major histocompatibility complex, class 1, UB alpha chain, subfamily 13, member 2): marker via orthology, IEA based on Mill1 (Rno)
- mhc1-uba13.5 (major histocompatibility complex, class 1, UB alpha chain, subfamily 13, member 5): marker via orthology, IEA based on Mill1 (Rno)
- mhc1-uba14 (major histocompatibility complex, class 1, UB alpha chain, subfamily 14): marker via orthology, IEA based on Mill1 (Rno)
- mhc1-uba16.4 (major histocompatibility complex, class 1, UB alpha chain, subfamily 16, member 4): marker via orthology, IEA based on Mill1 (Rno)
- mhc1-uba2 (major histocompatibility complex, class 1, UB alpha chain, subfamily 2, member 1): marker via orthology, IEA based on Mill1 (Rno)
- mhc1-uea (major histocompatibility complex, class 1, UE alpha chain): marker via orthology, IEA based on Mill1 (Rno)
- slc39a14 (solute carrier family 39 (zinc transporter), member 14): implicated via orthology, IEA based on SLC39A14 (Hsa)

Further genes annotated to more specific terms (33):
- csf1r (colony stimulating factor 1 receptor)
- gja1 (gap junction protein alpha 1)
- snx10 (sorting nexin 10)
- mitf (melanocyte inducing transcription factor)
- atp6v0a2 (ATPase H+ transporting V0 subunit a2)
- atp6v0a1 (ATPase, H+ transporting, lysosomal V0 subunit a1)
- tmem53 (transmembrane protein 53)
- ghr (growth hormone receptor)
- clcn5 (chloride channel, voltage-sensitive 5)
- atp6v0a4 (ATPase H+ transporting V0 subunit a4)
- amer1 (APC membrane recruitment protein 1)
- ca2 (carbonic anhydrase 2)
- ikbkg (inhibitor of nuclear factor kappa B kinase subunit gamma)
- tgfb1 (transforming growth factor beta 1)
- lrp6 (LDL receptor related protein 6)
- tnfrsf11a (tumor necrosis factor receptor superfamily member 11a)
- lrrk1 (leucine-rich repeat kinase 1)
- axin1 (axin 1)
- polr3b (polymerase (RNA) III (DNA directed) polypeptide B)
- ostm1 (osteopetrosis associated transmembrane protein 1)
- map2k1 (mitogen-activated protein kinase kinase 1)
- clcn7 (chloride channel, voltage-sensitive 7)
- tcirg1 (T cell immune regulator 1, ATPase H+ transporting V0 subunit a3)
- clcn3 (chloride channel, voltage-sensitive 3)
- tnfsf11 (TNF superfamily member 11)
- lemd3 (LEM domain containing 3)
- clcn4 (chloride channel, voltage-sensitive 4)
- plekhm1 (pleckstrin homology and RUN domain containing M1)
- ankh (ANKH inorganic pyrophosphate transport regulator)
- lrp5 (LDL receptor related protein 5)
- slc4a2 (solute carrier family 4 (anion exchanger), member 2)
- tgfb2 (transforming growth factor beta 2)
- eln1 (tropoelastin 1)

Disease: osteosclerosis
A bone remodeling disease that results in abnormal elevated bone density or mass.
Identifier: DOID:4254
Synonyms: osteoscleroses
Parent terms: is a bone remodeling disease
Child terms with annotated genes: hypomyelinating leukodystrophy 8 (1); osteopathia striata with cranial sclerosis (1); craniodiaphyseal dysplasia (2); craniometaphyseal dysplasia (2); Worth syndrome (1); osteosclerotic metaphyseal dysplasia (1); Osteopoikilosis (2); osteopetrosis (22); melorheostosis (1); Camurati-Engelmann disease (3)
